DAPK2 (death associated protein kinase 2)
Homo sapiens, KEA3, prePPI library

Content: binding partners predicted by PrePPI

Interacting proteins (391):
ABL1, ABL2, ACVR1B, ACVR1C, ACVR2B, ADRB2, AKT1, AKT2, AKT3, ALK, AMHR2, ANKK1, APP, ARAF, ARRB2, ATF4, ATM, AURKA, AURKC, BLK, BMPR2, BMX, BRAF, BRCA1, BRSK1,
BRSK2, BTK, BUB1, CALML3, CAMK1, CAMK1D, CAMK2A, CAMK2B, CAMK2D, CAMK2G, CAMK4, CAMKK1, CAMKK2, CAMKV, CASK, CCNA2, CCNB1, CCND1, CCND3, CDC42BPA, CDC42BPB, CDC42BPG, CDK1, CDK10, CDK11B,
CDK13, CDK14, CDK15, CDK18, CDK2, CDK20, CDK4, CDK5, CDK5R1, CDK5R2, CDKL3, CDKN2A, CHEK1, CHEK2, CHUK, CILK1, CIT, CLK2, CLK3, CLK4, CNPPD1, COBL, COQ8A, COQ8B, CSK,
CSNK1A1, CSNK1A1L, CSNK1E, CSNK1G2, CSNK2A1, CSNK2A2, CSNK2A3, CTNNB1, CUL3, CUL4A, DAPK1, DAPK2, DAPK3, DCLK1, DCLK2, DCLK3, DDR1, DDR2, DMPK, DSTYK, DYRK1A, DYRK1B, DYRK2, DYRK4, EGFR,
EP300, EPHA1, EPHA10, EPHA3, EPHB6, ERBB2, ERN1, ERN2, FAM9B, FES, FGFR1, FGFR2, FGFR4, FGR, FRK, FYN, GRB2, GRK1, GRK2, GRK4, GRK5, GRK6, GRK7, GSK3A, GSK3B,
GUCY2C, GUCY2D, GUCY2F, HCK, HIPK1, HIPK2, HIPK3, HIPK4, HSP90AA1, HSP90AB1, HUNK, IKBKE, ILK, IRAK1, IRAK4, IRS2, ITK, JAK1, JAK2, JAK3, KALRN, KIT, KLC3, KSR1, KSR2,
LATS1, LATS2, LCK, LIMK1, LIMK2, LLGL2, LMTK1, LRRK1, LRRK2, LTK, LYN, MAK, MAP2K1, MAP2K2, MAP2K3, MAP2K5, MAP2K6, MAP3K1, MAP3K10, MAP3K11, MAP3K13, MAP3K14, MAP3K19, MAP3K2, MAP3K20,
MAP3K21, MAP3K3, MAP3K4, MAP3K5, MAP3K7, MAP3K8, MAP3K9, MAP4K1, MAP4K2, MAP4K3, MAP4K4, MAP4K5, MAPK1, MAPK11, MAPK12, MAPK15, MAPK3, MAPK4, MAPK8, MAPK8IP3, MAPK9, MAPKAPK2, MAPKAPK3, MAPKAPK5, MARK1,
MARK2, MARK3, MARK4, MAST1, MAST2, MAST3, MAST4, MATK, MELK, MIB2, MINK1, MKNK1, MKNK2, MLC1, MOK, MOS, MYLK, MYLK2, MYO3B, NEK1, NEK11, NEK3, NEK4, NEK5, NEK6,
NEK7, NEK8, NEK9, NIM1K, NLK, NOTCH1, NPR1, NPR2, NRBP1, NRBP2, NRK, NTRK1, NUAK1, NUAK2, OBSCN, OXSR1, PAK1, PAK2, PAK3, PAK4, PAK5, PAK6, PDGFRA, PDGFRB, PDPK1,
PDPK2P, PHKG1, PHKG2, PHLDA3, PIK3R4, PIM2, PKMYT1, PKN1, PKN2, PKN3, PLK1, PLK2, PLK3, PLK5, PLS3, PNCK, PPFIA4, PPP2R1A, PRAG1, PRKAA1, PRKAA2, PRKACA, PRKACB, PRKACG, PRKCA,
PRKCB, PRKCD, PRKCE, PRKCG, PRKCH, PRKCI, PRKCQ, PRKCZ, PRKD1, PRKD2, PRKG1, PRKG2, PRKX, PRKY, PSKH1, PSKH2, PTK2, PTK2B, PTK6, PXK, RACGAP1, RAF1, RET, RIPK1, RIPK2,
RIPK3, RIPK4, RNASEL, ROCK1, ROCK2, ROR1, RPS6KA1, RPS6KA2, RPS6KA3, RPS6KA4, RPS6KA5, RPS6KA6, RPS6KB1, RPS6KB2, RPS6KC1, RPS6KL1, RYK, SBK2, SBK3, SCYL2, SFN, SGK1, SGK2, SGK3, SIK1,
SIK2, SIK3, SLK, SMAD3, SNRK, SPEG, SPTAN1, SQSTM1, SRC, SRPK2, STAT1, STAT3, STAT5A, STAT5B, STK11, STK17A, STK17B, STK24, STK25, STK3, STK31, STK32A, STK32B, STK32C, STK33,
STK38L, STK39, STK4, STK40, STKLD1, STYK1, SYK, TAOK2, TAOK3, TBCK, TEC, TERF1, TESK2, TEX14, TGFBR1, TLK1, TNK2, TNNI3K, TP53, TRIB1, TRIB2, TRIB3, TRIO, TSSK2, TSSK4,
TTBK1, TTBK2, TUBGCP5, ULK1, ULK2, ULK3, ULK4, VAV1, VAV2, VDR, VRK3, WNK3, YWHAB, YWHAE, YWHAQ, YWHAZ
